Organism: Homo sapiens
Source: Harmonizome dataset DGIdb Drug Targets 2026
Set type: drug
Association: protein-drug associations by data aggregation and curation
Measurement: association by data aggregation

Genes (15):
SUSD3, NCMAP, GOT2, PRF1, PRKAG2, F5, POR, F10, CES1, BRD3, MMP13, APOB, CYP2C19, CYP1A2, CYP3A4

Set: RIVAROXABAN
Link: https://dgidb.org/results?searchType=drug&searchTerms=RIVAROXABAN
